GO term: negative regulation of presynaptic active zone assembly
Species: Drosophila melanogaster
Database: Gene Ontology annotations
Description: Any process that stops, prevents or reduces the frequency, rate or extent of presynaptic active zone assembly.
Identifier: GO:1905519
Synonyms: down regulation of pre-synaptic active zone assembly; down regulation of pre-synaptic active zone formation; down regulation of presynaptic active zone assembly; down regulation of presynaptic active zone formation; down-regulation of pre-synaptic active zone assembly; down-regulation of pre-synaptic active zone formation
Parent terms: is a regulation of presynaptic active zone assembly; is a negative regulation of presynapse assembly
Regulates: negatively regulates presynaptic active zone assembly
Aspect: biological process
Evidence codes: IMP mutant phenotype

Genes annotated directly (2):
- Spn (Spinophilin): involved in, IMP PMID:26471740
- Srpk79D (Serine-arginine protein kinase at 79D): involved in, IMP PMID:19771148
